RMD
Caenorhabditis elegans, WormBase anatomy annotations

Neuron class of six major motoneurons, which innervate muscles in the head via NMJs in the nerve ring.

Identifier: WBbt:0005400
Parent terms: is a nerve ring neuron; is a head motor neuron
Child terms with annotated genes: RMDVR (380); RMDVL (381); RMDR (376); RMDL (497); RMDDR (371); RMDDL (492)
Further genes annotated only to more specific terms: 619

Genes expressed here (1):
- lin-41 (Protein lin-41): WBPaper00061922
